Organism: Gallus gallus
Source: Gene Ontology annotations
Aspect: biological process
Evidence codes: IEA electronic annotation

Genes annotated directly (2):
- FER (fer (fps/fes related) tyrosine kinase): involved in, IEA
- PECAM1 (platelet and endothelial cell adhesion molecule 1): involved in, IEA

GO term: diapedesis
The passage of a leukocyte between the tight junctions of endothelial cells lining blood vessels, typically the fourth and final step of cellular extravasation.
Identifier: GO:0050904
Parent terms: is a leukocyte migration; part of cellular extravasation
